Organism: Homo sapiens
Source: singleCellBase
Tissue: Liver

Markers, PMID 32181701 (11):
- CCL5 (C-C motif chemokine ligand 5)
- CD247 (CD247 molecule)
- CXCR4 (C-X-C motif chemokine receptor 4)
- IL2RG (interleukin 2 receptor subunit gamma)
- ITGAL (integrin subunit alpha L)
- KLRB1 (killer cell lectin like receptor B1)
- KLRG1 (killer cell lectin like receptor G1)
- LTB (lymphotoxin beta)
- PAX5 (paired box 5)
- TLR1 (toll like receptor 1)
- TXK (TXK tyrosine kinase)

Cell type: Natural killer T (NKT) cells, Liver
Subtypes: NKT/B cells
Papers: A Multi-Omics Approach to Liver Diseases:Integration of Single Nuclei Transcriptomics with Proteomics and HiCap Bulk Data in Human Liver
